# cholesterol storage (GO:0010878)

Organism: Mus musculus
Source: miEAA, GO Annotations indirect mature

microRNAs (16):
- mmu-miR-9-5p
- mmu-miR-329-3p
- mmu-miR-3089-5p
- mmu-miR-706
- mmu-miR-149-5p
- mmu-miR-24-3p
- mmu-miR-340-5p
- mmu-miR-340-3p
- mmu-miR-324-3p
- mmu-miR-362-3p
- mmu-miR-136-5p
- mmu-miR-665-3p
- mmu-miR-362-5p
- mmu-miR-7b-5p
- mmu-miR-1195
- mmu-miR-804
